Organism: Rattus norvegicus
Source: Alliance of Genome Resources disease annotations
Evidence codes: IEA electronic annotation

Associated genes (1):
- Tsc1 (TSC complex subunit 1): implicated via orthology, IEA based on TSC1 (Hsa)

Disease: tuberous sclerosis 1
A tuberous sclerosis that is characterized by hamartomas in multiple organ systems and has material basis in heterozygous mutation in the TSC1 gene on chromosome 9q34.
Identifier: DOID:0080324
Synonyms: TSC1
Parent terms: is a tuberous sclerosis
